# typical

Organism: Homo sapiens
Source: Harmonizome dataset GeneRIF Biological Term Annotations
Set type: biological term
Association: gene-biological term associations from literature-supported statements describing functions of genes
Measurement: association by literature curation

Genes (342):
ABL1, ACTA1, ADAMTS13, AIP, ALB, ALDH3A2, ALOXE3, APC, APOA1, APOBEC3A, APOE, APP, AQP1, AQP4, ARHGEF1, ARMS2, ASS1, ATM, ATP13A2, ATP1A2, ATP2C1, AURKC, AVP, B3GLCT, BBS1,
BCOR, BECN1, BEST1, BFSP2, BTK, C2, C9orf72, CACNA1A, CCDC88C, CCL2, CCL21, CCN6, CCNB3, CCND1, CCNE1, CCNK, CD14, CD24, CD36, CD70, CDC42, CDC73, CDK5, CDKN1A, CDKN1B,
CEACAM1, CEP41, CETP, CFB, CFH, CGB3, CHD7, CHEK1, CHM, CHRNE, CHSY3, CLCN4, CLIP3, CLN8, CNTNAP2, COCH, COL1A1, COL1A2, COL2A1, COL3A1, COL4A5, COMT, COPG2, COX15, COX7A1,
CPOX, CRB1, CRK, CRKL, CSRP3, CTBP2, CTNNB1, CTSD, CXCL10, CYB561D2, CYP11A1, CYP2D6, CYP4V2, CYSLTR2, DHCR7, DHODH, DMPK, DMTN, DPY30, DRD2, DRD3, DUSP4, E2F1, EDAR, EGFR,
EGR2, EIF2B4, ELOVL5, EMD, EP300, ERBB2, ERBB3, ERBB4, ERCC1, ESR1, ETHE1, EVC, FABP7, FADD, FAS, FCER2, FGF2, FGFR3, FKBP8, FKRP, FMO3, FTL, FUS, FXN, G6PC3,
GBA1, GC, GCK, GFAP, GFER, GH1, GJA1, GJB2, GLI3, GNA13, GRK1, GSTA1, GSTA2, GSTP1, GSTT1, GUCY2D, HBA1, HCRT, HIF1A, HLA-DRB1, HMOX1, HNF1A, HNF4A, HPCAL1, HR,
HRAS, HSD11B2, HTR2A, HTR3A, HTRA1, HTT, IAPP, IFNG, IGF1, IGFBP3, IKBKG, IL10, IL12A, IL17A, IL4, INHBB, ITGAL, ITGB1, ITGB2, KAT6B, KCNE1, KCNIP1, KCNJ2, KCNK18, KCNMA1,
KCNMB1, KCNQ1, KCNQ4, KLF4, KMT2D, KRT17, LAMA2, LILRB1, LMNA, LMX1B, LORICRIN, LRAT, LRRK2, LYVE1, MAP2K4, MAPK8, MAPT, MCOLN1, MECP2, MEFV, MEN1, MEST, MFGE8, MKI67, MLH1,
MMP12, MMP14, MMP15, MMP16, MMP17, MMP24, MMP9, MNX1, MPZ, MSH2, MT-TK, MTOR, MUC1, MYH7, MYOT, MYP11, NACA, NEB, NEFM, NEU1, NFKB1, NKAIN2, NKX3-1, NLRC3, NLRP3,
NOD2, NOS3, NOTCH2, NOTCH3, NPM1, NR0B2, NRG1, NSD1, NUP153, OLR1, PARD6A, PAX5, PCSK9, PDCD10, PFN1, PHB1, PIK3CA, PINK1, PITX2, PIWIL1, PKHD1, PLG, PLIN1, PLK1, PLP1,
POC1B, PORCN, POU5F1, PRDX3, PRF1, PRKN, PRNP, PRODH, PSEN1, PSMD7, PTBP2, PTGIS, PTPRC, PTX3, QPCT, RAPSN, RARB, RASA1, RAX, RB1, RCC1, RDH5, REG4, RELA, RET,
RGS4, RHOA, RHOBTB2, ROGDI, RS1, RUNX1, RUNX2, RYR1, S100A4, SAA1, SCARB2, SCN1A, SCN8A, SCN9A, SDC1, SECISBP2, SETX, SHANK3, SHOX, SLC25A20, SLC31A1, SLC40A1, SLC5A1, SLC6A19, SLC6A3,
SMARCC1, SOX2, SOX9, SPAST, SPATA7, SPHK1, SPP1, STAB2, STAR, STAT3, SUOX, TBC1D7, TERF1, TERT, TET2, TFF3, TGFB1, TINF2, TLR2, TMC6, TMC8, TNC, TNFRSF1A, TNFRSF1B, TNFSF10,
TP53, TP63, TRPC6, TSC2, TUBB4A, UBE3A, VDR, VEGFA, VEGFC, VPS13A, VPS35, VWF, WT1, XIAP, XK, ZBTB17, ZEB2
